GO0006552 leucine catabolic process
Homo sapiens, miEAA, miRWalk GO mature

microRNAs (10):
- hsa-miR-9-5p
- hsa-miR-193b-3p
- hsa-miR-183-5p
- hsa-let-7e-5p
- hsa-let-7a-5p
- hsa-miR-769-5p
- hsa-miR-484
- hsa-miR-106b-5p
- hsa-miR-503-5p
- hsa-miR-124-3p
